# monooxygenase activity

Organism: Xenopus laevis
Source: Gene Ontology annotations
Aspect: molecular function
Evidence codes: IEA electronic annotation

Catalysis of the incorporation of one atom of molecular oxygen (O2) into the substrate and the reduction of the other atom of O2 to water.

Genes annotated directly: enables, IEA (93):
- XB5880541.S (cytochrome P450 2C31-like S homeolog)
- cyp2c8.2.L (cytochrome P450, family 2, subfamily C, polypeptide 8, gene 2 L homeolog)
- cyp7a1.L (cytochrome P450 family 7 subfamily A member 1 L homeolog)
- cyp2a6.10.L (cytochrome P450 family 2 subfamily A member 6 gene 10 L homeolog)
- th.S (tyrosine hydroxylase S homeolog)
- cyp2a6.S (cytochrome P450 family 2 subfamily A member 6 gene 1 S homeolog)
- cyp7b1.L (cytochrome P450 family 7 subfamily B member 1 L homeolog)
- cyp4b1.5.L (cytochrome P450 family 4 subfamily B member 1 gene 5 L homeolog)
- cyp19a1.L (cytochrome P450 family 19 subfamily A member 1 L homeolog)
- cyp8b1.2.L (cytochrome P450 family 8 subfamily B member 1, gene 2 L homeolog)
- cyp2u1.L (cytochrome P450 family 2 subfamily U member 1 L homeolog)
- cyp17a1.L (cytochrome P450 family 17 subfamily A member 1 L homeolog)
- cyp39a1.L (cytochrome P450 family 39 subfamily A member 1 L homeolog)
- cyp2f1l.L (cytochrome P450 family 2 subfamily F member 1 like gene 1 L homeolog)
- XB5761350.L (cytochrome P450 2B4-like L homeolog)
- coq6.S (coenzyme Q6 monooxygenase S homeolog)
- cyp21a2.L (cytochrome P450 family 21 subfamily A member 2, gene 1 L homeolog)
- ptgis.L (prostaglandin I2 (prostacyclin) synthase L homeolog)
- cyp2w1l.L (cytochrome P450 family 2, subfamily w member 1 like L homeolog)
- XB5761350.S (cytochrome P450 2B4-like S homeolog)
- cyp51a1.S (cytochrome P450 family 51 subfamily A member 1 S homeolog)
- cyp2a6.5.L (cytochrome P450 family 2 subfamily A member 6 gene 5 L homeolog)
- cyp1a1.L (cytochrome P450 family 1 subfamily A member 1 L homeolog)
- XB5769266.L (uncharacterized XB5769266 L homeolog)
- cyp2d6.S (ytochrome P450 family 2 subfamily D member 6 S homeolog)
- pam.L (peptidylglycine alpha-amidating monooxygenase L homeolog)
- cyp2k4.4.L (cytochrome P450 family 2 subfamily k member 4 gene 4 L homeolog)
- cyp2a6.2.S (cytochrome P450 family 2 subfamily a member 6 gene 2 S homeolog)
- cyp27c1.S (cytochrome P450 family 27 subfamily C member 1 S homeolog)
- cyp2k4.S (cytochrome P450 2K4 gene 1 S homeolog)
- cyp51a1.L (cytochrome P450 family 51 subfamily A member 1 L homeolog)
- pam.S (peptidylglycine alpha-amidating monooxygenase S homeolog)
- cyp7a1.S (cytochrome P450 family 7 subfamily A member 1 S homeolog)
- cyp2a6.11.L
- cyp20a1.L (cytochrome P450 family 20 subfamily A member 1 L homeolog)
- cyp2a6.3.L (cytochrome P450 family 2 subfamily A member 6 gene 3 L homeolog)
- cyp2a6.2.L (cytochrome P450 family 2 subfamily a member 6 gene 2 L homeolog)
- cyp2j6l.L (Cytochrome P450 family 2, subfamily J, polypeptide 6-like L homeolog)
- cyp11a1.S (cytochrome P450 family 11 subfamily A member 1 S homeolog)
- dbh.S (dopamine beta-hydroxylase (dopamine beta-monooxygenase) S homeolog)
- cyp2a6.7.L (cytochrome P450 family 2 subfamily A member 6 gene 7 L homeolog)
- cyp26a1.L (cytochrome P450 family 26 subfamily A member 1 L homeolog)
- cyp3a4.2.L (cytochrome P450 family 3 subfamily A member 4, gene 2 L homeolog)
- cyp26b1.S (cytochrome P450 family 26 subfamily B member 1 S homeolog)
- cyp8b1.S (cytochrome P450 family 8 subfamily B member 1, gene 1 S homeolog)
- cyp46a1.L (cytochrome P450 family 46 subfamily A member 1, gene 1 L homeolog)
- cyp1b1.L (cytochrome P450 family 1 subfamily B member 1 L homeolog)
- cyp4f2.L (cytochrome P450 family 4 subfamily F member 2 L homeolog)
- cyp4f22.S (cytochrome P450 family 4 subfamily F member 22 S homeolog)
- tph1.L (tryptophan hydroxylase 1 L homeolog)
- cyp2b6.L (cytochrome P450 family 2 subfamily B member 6 L homeolog)
- cyp27b1.L (cytochrome P450 family 27 subfamily B member 1 L homeolog)
- cyp1b1.S (cytochrome P450 family 1 subfamily B member 1 S homeolog)
- cyp4b1.6.L (cytochrome P450 family 4 subfamily B member 1 gene 6 L homeolog)
- cyp4b1.3.L (cytochrome P450 family 4 subfamily B member 1 gene 3 L homeolog)
- cyp4b1.2.L (cytochrome P450 family 4 subfamily B member 1 L homeolog)
- cyp2a6.11.S (cytochrome P450 family 2 subfamily A member 6 gene 11 S homeolog)
- cyp26b1.L (cytochrome P450 family 26 subfamily B member 1 L homeolog)
- XB5848842.L (cytochrome P450 2K1 L homeolog)
- moxd1.S (monooxygenase, DBH-like 1 S homeolog)
- cyp24a1.L (cytochrome P450 family 24 subfamily A member 1 L homeolog)
- XB5798854.L (uncharacterized XB5798854 L homeolog)
- cyp2r1.L (cytochrome P450 family 2 subfamily R member 1 L homeolog)
- cyp3a5.L (cytochrome P450 family 3 subfamily A member 5 L homeolog)
- cyp2a6.13.L (cytochrome P450 family 2 subfamily A member 6 gene 13 L homeolog)
- cyp46a1.2.L (cytochrome P450 family 46 subfamily A member 1, gene 2 L homeolog)
- cyp26c1.L (cytochrome P450 family 26 subfamily C member 1 L homeolog)
- cyp26c1.S (cytochrome P450 family 26 subfamily C member 1 S homeolog)
- cyp27c1.L (cytochrome P450 family 27 subfamily C member 1 L homeolog)
- cyp4v2.L (cytochrome P450 family 4 subfamily V member 2, gene 1 L homeolog)
- cyp27b1.S (cytochrome P450 family 27 subfamily B member 1 S homeolog)
- coq6.L (coenzyme Q6 monooxygenase L homeolog)
- tbxas1.L (thromboxane A synthase 1 L homeolog)
- cyp2a6.8.L (cytochrome P450 family 2 subfamily A member 6 gene 8 L homeolog)
- cyp2j6.S (cytochrome P450, family 2, subfamily j, polypeptide 6 S homeolog)
- cyp26a1.S (cytochrome P450 family 26 subfamily A member 1 S homeolog)
- nos2.L (nitric oxide synthase 2 L homeolog)
- cyp1a1.S (cytochrome P450 family 1 subfamily A member 1 S homeolog)
- cyp3a4.L (cytochrome P450 family 3 subfamily A member 4, gene 1 L homeolog)
- cyp46a1.3.L (cytochrome P450 family 46 subfamily A member 1, gene 3 L homeolog)
- cyp4b1.4.L (cytochrome P450 family 4 subfamily B member 1 gene 4 L homeolog)
- cyp2a6.9.L (cytochrome P450 family 2 subfamily A member 6 gene 9 L homeolog)
- cyp2r1.S (cytochrome P450 family 2 subfamily R member 1 S homeolog)
- cyp2a6.L (cytochrome P450 family 2 subfamily A member 6 gene 1 L homeolog)
- cyp4b1.L (cytochrome P450, family 4, subfamily B, polypeptide 1 L homeolog)
- pah.S (phenylalanine hydroxylase S homeolog)
- pah.L (phenylalanine hydroxylase L homeolog)
- coq7.L (coenzyme Q7 homolog, ubiquinone L homeolog)
- dop1a.L (DOP1 leucine zipper like protein A L homeolog)
- cyp2f1.S (cytochrome P450 family 2 subfamily F member 1 S homeolog)
- cyp27a1.L (cytochrome P450 family 27 subfamily A member 1 gene 1 L homeolog)
- nos2.S (nitric oxide synthase 2 S homeolog)
- cyp2a6.4.L (cytochrome P450 family 2 subfamily A member 6 gene 4 L homeolog)

Further genes annotated to more specific terms (22):
- agmo.L (alkylglycerol monooxygenase L homeolog)
- cmah.L (cytidine monophospho-N-acetylneuraminic acid hydroxylase L homeolog)
- dohh.L (deoxyhypusine hydroxylase L homeolog)
- fa2h.L (fatty acid 2-hydroxylase L homeolog)
- fa2h.S (fatty acid 2-hydroxylase S homeolog)
- fmo2.L (flavin containing dimethylaniline monooxygenase 2 L homeolog)
- fmo3.L (flavin containing dimethylaniline monoxygenase 3 L homeolog)
- fmo5.2.L (flavin containing dimethylaniline monoxygenase 5 gene 2 L homeolog)
- fmo5.2.S (flavin containing dimethylaniline monoxygenase 5 gene 2 S homeolog)
- fmo5.L (flavin containing dimethylaniline monoxygenase 5 gene 1 L homeolog)
- hmox1.L (heme oxygenase 1 L homeolog)
- hmox1.S (heme oxygenase 1 S homeolog)
- hmox2.S (heme oxygenase 2 S homeolog)
- mical2.L (microtubule associated monooxygenase, calponin and LIM domain containing 2 L homeolog)
- mical2.S (microtubule associated monooxygenase, calponin and LIM domain containing 2 S homeolog)
- miox.L (myo-inositol oxygenase L homeolog)
- miox.S (myo-inositol oxygenase S homeolog)
- nos1.L (nitric oxide synthase 1 L homeolog)
- nos3.L (nitric oxide synthase 3 L homeolog)
- sqle.L (squalene epoxidase L homeolog)
- sqle.S (squalene epoxidase S homeolog)
- tyr.S (tyrosinase S homeolog)

Identifier: GO:0004497
Parent terms: is a oxidoreductase activity
Child terms with annotated genes: steroid hydroxylase activity (5); retinoic acid 4-hydroxylase activity (2); 3-demethoxyubiquinol 3-hydroxylase activity (1); oxidoreductase activity, acting on paired donors, with incorporation or reduction of molecular oxygen, NAD(P)H as one donor, and incorporation of one atom of oxygen (12); oxidoreductase activity, acting on paired donors, with incorporation or reduction of molecular oxygen, reduced flavin or flavoprotein as one donor, and incorporation of one atom of oxygen (46); oxidoreductase activity, acting on paired donors, with incorporation or reduction of molecular oxygen, reduced iron-sulfur protein as one donor, and incorporation of one atom of oxygen (3); oxidoreductase activity, acting on paired donors, with incorporation or reduction of molecular oxygen, reduced pteridine as one donor, and incorporation of one atom of oxygen (5); oxidoreductase activity, acting on paired donors, with incorporation or reduction of molecular oxygen, reduced ascorbate as one donor, and incorporation of one atom of oxygen (4); oxidoreductase activity, acting on paired donors, with incorporation or reduction of molecular oxygen, another compound as one donor, and incorporation of one atom of oxygen (4); deoxyhypusine monooxygenase activity (1); inositol oxygenase activity (2)
